Organism: Homo sapiens
Source: CellMarker 2.0
Tissue: Pancreas
Condition: Prostate cancer

Marker genes (3):
- MS4A1 (membrane spanning 4-domains A1): reported as CD20; experiment (PMID 31431617)
- CD163 (CD163 molecule): experiment (PMID 31431617)
- CD3: experiment (PMID 31431617)

Cell type: Immune cell, Pancreas, Prostate cancer
Cell Ontology: CL:0000738
Papers: The Δ133p53β isoform promotes an immunosuppressive environment leading to aggressive prostate cancer. Cell death & disease 2019 (PMID 31431617)
